Relations of Homo sapiens HORMAD1 in curated interaction databases, through Pathway Commons

HORMAD1 interacts with BRCA1 (BioGRID) [PMID 25184681]; DCDC2 (IntAct) [PMID 32296183]; FBXO47 (BioGRID) [PMID 35489071]; MCM9 (BioGRID) [PMID 26300262, 26870752]; MEN1 (BioGRID) [PMID 23508102]; MEOX2 (BioGRID) [PMID 32296183]; MSL1 (BioGRID) [PMID 19650074]; MYG1 (IntAct/BioGRID) [PMID 32296183]; NR3C1 (BioGRID) [PMID 31182584].